sodium channel regulator activity (GO:0017080)
Homo sapiens, miEAA, GO Annotations indirect mature

microRNAs (385):
hsa-miR-30a-5p, hsa-miR-6747-3p, hsa-miR-6833-3p, hsa-miR-212-3p, hsa-miR-6512-3p, hsa-miR-6895-3p, hsa-miR-8059, hsa-miR-7975, hsa-miR-4296, hsa-miR-21-3p, hsa-miR-1296-5p, hsa-miR-6886-5p, hsa-miR-5186, hsa-miR-4746-3p, hsa-miR-1468-3p, hsa-miR-19a-3p, hsa-miR-3919, hsa-miR-3646, hsa-miR-7843-3p, hsa-miR-4768-5p, hsa-miR-6865-3p, hsa-miR-3160-3p, hsa-miR-20b-5p, hsa-miR-4257, hsa-miR-25-5p,
hsa-miR-1286, hsa-miR-26b-5p, hsa-miR-6853-5p, hsa-miR-3689d, hsa-miR-2467-3p, hsa-miR-5695, hsa-miR-3180-5p, hsa-miR-384, hsa-miR-6793-3p, hsa-miR-6801-3p, hsa-miR-1304-3p, hsa-miR-650, hsa-miR-424-5p, hsa-miR-29b-3p, hsa-miR-4795-5p, hsa-miR-4753-3p, hsa-miR-548g-5p, hsa-miR-3196, hsa-miR-598-3p, hsa-miR-3665, hsa-miR-582-3p, hsa-miR-488-5p, hsa-miR-4309, hsa-miR-1252-5p, hsa-miR-29c-3p,
hsa-miR-5589-5p, hsa-miR-5698, hsa-miR-6778-3p, hsa-miR-372-3p, hsa-miR-3180, hsa-miR-302c-3p, hsa-miR-204-5p, hsa-miR-2113, hsa-miR-499b-3p, hsa-miR-302a-3p, hsa-miR-146a-5p, hsa-miR-374a-3p, hsa-miR-4708-5p, hsa-miR-642a-5p, hsa-miR-6867-5p, hsa-miR-4716-5p, hsa-miR-15a-5p, hsa-miR-6829-3p, hsa-miR-6846-3p, hsa-miR-93-3p, hsa-miR-744-5p, hsa-miR-6815-5p, hsa-miR-938, hsa-miR-34a-5p, hsa-miR-30a-3p,
hsa-miR-657, hsa-miR-193b-5p, hsa-miR-6727-3p, hsa-miR-296-3p, hsa-miR-198, hsa-miR-6886-3p, hsa-miR-218-5p, hsa-miR-4534, hsa-miR-708-3p, hsa-miR-520b-3p, hsa-miR-499a-3p, hsa-miR-7113-3p, hsa-miR-6736-3p, hsa-miR-4738-5p, hsa-miR-93-5p, hsa-miR-106b-5p, hsa-miR-3198, hsa-miR-4471, hsa-miR-8072, hsa-miR-4803, hsa-miR-143-5p, hsa-miR-4641, hsa-miR-15b-5p, hsa-miR-3619-5p, hsa-miR-3612,
hsa-miR-4708-3p, hsa-miR-1-3p, hsa-miR-6871-3p, hsa-miR-6851-5p, hsa-miR-33a-5p, hsa-miR-574-5p, hsa-miR-4640-3p, hsa-miR-541-3p, hsa-miR-6720-5p, hsa-miR-92b-3p, hsa-miR-103a-3p, hsa-miR-4283, hsa-miR-3620-3p, hsa-miR-644a, hsa-miR-5696, hsa-miR-302e, hsa-miR-181a-5p, hsa-miR-21-5p, hsa-miR-143-3p, hsa-miR-6817-3p, hsa-miR-4772-3p, hsa-miR-6734-3p, hsa-miR-3941, hsa-miR-6083, hsa-miR-525-5p,
hsa-miR-4269, hsa-miR-24-3p, hsa-miR-4669, hsa-miR-4421, hsa-miR-4756-3p, hsa-miR-3151-5p, hsa-miR-4488, hsa-miR-3662, hsa-miR-6715b-5p, hsa-miR-941, hsa-miR-2110, hsa-miR-4538, hsa-miR-361-5p, hsa-miR-761, hsa-miR-4726-5p, hsa-miR-1237-5p, hsa-miR-6873-3p, hsa-miR-4310, hsa-miR-3178, hsa-miR-519d-5p, hsa-miR-378a-5p, hsa-miR-3202, hsa-miR-3924, hsa-miR-8055, hsa-miR-4699-3p,
hsa-miR-1225-3p, hsa-miR-125a-3p, hsa-miR-6507-5p, hsa-miR-329-3p, hsa-miR-6810-3p, hsa-miR-147a, hsa-miR-4748, hsa-miR-5571-5p, hsa-miR-6768-5p, hsa-miR-2681-5p, hsa-miR-6086, hsa-miR-136-3p, hsa-miR-377-5p, hsa-miR-6752-3p, hsa-miR-6799-5p, hsa-miR-5591-3p, hsa-miR-6838-5p, hsa-miR-4731-3p, hsa-miR-891a-3p, hsa-miR-6809-3p, hsa-miR-5682, hsa-miR-5587-5p, hsa-miR-4747-5p, hsa-miR-4322, hsa-miR-4302,
hsa-miR-1296-3p, hsa-miR-3180-3p, hsa-miR-4294, hsa-miR-576-3p, hsa-miR-3155b, hsa-miR-148b-3p, hsa-miR-27b-5p, hsa-miR-6805-5p, hsa-miR-4279, hsa-miR-4742-3p, hsa-miR-7151-3p, hsa-miR-654-5p, hsa-miR-520h, hsa-miR-302b-3p, hsa-miR-579-3p, hsa-miR-30e-3p, hsa-miR-4453, hsa-miR-221-3p, hsa-miR-101-3p, hsa-miR-8082, hsa-miR-186-3p, hsa-miR-4464, hsa-miR-512-3p, hsa-miR-6880-5p, hsa-miR-505-3p,
hsa-miR-520d-3p, hsa-miR-185-3p, hsa-miR-4725-3p, hsa-miR-526b-3p, hsa-miR-3657, hsa-miR-2115-5p, hsa-miR-3170, hsa-miR-4722-3p, hsa-miR-520a-3p, hsa-miR-3124-3p, hsa-miR-6801-5p, hsa-miR-4533, hsa-miR-432-5p, hsa-miR-373-3p, hsa-miR-122-5p, hsa-miR-6072, hsa-miR-660-5p, hsa-miR-586, hsa-miR-3685, hsa-miR-29a-3p, hsa-miR-484, hsa-miR-4684-5p, hsa-miR-6131, hsa-miR-7855-5p, hsa-miR-520e-3p,
hsa-miR-5003-3p, hsa-miR-4697-5p, hsa-miR-330-3p, hsa-miR-1827, hsa-miR-30d-3p, hsa-miR-4731-5p, hsa-miR-6499-3p, hsa-miR-6721-5p, hsa-miR-376c-3p, hsa-miR-122b-3p, hsa-miR-335-5p, hsa-miR-129-5p, hsa-miR-1233-3p, hsa-miR-186-5p, hsa-miR-7854-3p, hsa-miR-1910-3p, hsa-miR-4537, hsa-miR-4290, hsa-miR-107, hsa-miR-603, hsa-miR-6791-3p, hsa-miR-4695-5p, hsa-miR-519d-3p, hsa-miR-7110-3p, hsa-miR-520c-3p,
hsa-miR-519e-5p, hsa-miR-4640-5p, hsa-miR-3911, hsa-miR-583, hsa-miR-4311, hsa-miR-548f-5p, hsa-miR-648, hsa-miR-4639-5p, hsa-miR-302d-3p, hsa-miR-106a-5p, hsa-miR-4770, hsa-miR-6780b-5p, hsa-miR-6786-5p, hsa-miR-4489, hsa-miR-6088, hsa-miR-365b-3p, hsa-miR-34b-3p, hsa-miR-4710, hsa-miR-210-3p, hsa-miR-18a-3p, hsa-miR-6891-3p, hsa-miR-4747-3p, hsa-miR-1976, hsa-miR-6748-3p, hsa-miR-6787-3p,
hsa-miR-548aj-5p, hsa-miR-520g-3p, hsa-miR-6079, hsa-miR-377-3p, hsa-miR-873-5p, hsa-miR-6508-3p, hsa-miR-3942-3p, hsa-miR-6514-5p, hsa-miR-100-3p, hsa-miR-1276, hsa-miR-423-5p, hsa-miR-7155-5p, hsa-miR-5001-3p, hsa-miR-558, hsa-miR-1289, hsa-miR-6516-5p, hsa-miR-4271, hsa-miR-658, hsa-miR-3613-3p, hsa-miR-6134, hsa-miR-4467, hsa-miR-1250-3p, hsa-miR-5011-5p, hsa-miR-593-3p, hsa-miR-3179,
hsa-miR-5693, hsa-miR-3663-5p, hsa-miR-3155a, hsa-miR-150-5p, hsa-miR-1245b-3p, hsa-miR-455-3p, hsa-miR-6836-3p, hsa-miR-365a-3p, hsa-miR-130b-3p, hsa-miR-124-3p, hsa-miR-5571-3p, hsa-miR-656-3p, hsa-miR-6785-3p, hsa-miR-570-3p, hsa-miR-96-5p, hsa-miR-5087, hsa-miR-1277-5p, hsa-miR-205-5p, hsa-miR-590-5p, hsa-miR-3622a-5p, hsa-miR-1294, hsa-miR-452-3p, hsa-miR-133b, hsa-miR-665, hsa-miR-4632-3p,
hsa-miR-19b-3p, hsa-miR-216a-5p, hsa-miR-4299, hsa-miR-6865-5p, hsa-miR-4487, hsa-miR-4267, hsa-miR-5692a, hsa-miR-6890-3p, hsa-miR-6806-5p, hsa-miR-520a-5p, hsa-miR-33b-5p, hsa-miR-32-3p, hsa-miR-4265, hsa-miR-3650, hsa-miR-6816-5p, hsa-miR-7106-3p, hsa-miR-548aw, hsa-miR-515-5p, hsa-miR-3960, hsa-miR-324-5p, hsa-miR-6843-3p, hsa-miR-6504-3p, hsa-miR-6855-5p, hsa-miR-4729, hsa-miR-214-3p,
hsa-miR-195-5p, hsa-miR-548c-3p, hsa-miR-5699-3p, hsa-miR-190a-3p, hsa-miR-17-5p, hsa-miR-4781-3p, hsa-miR-7157-5p, hsa-miR-5100, hsa-miR-92a-3p, hsa-miR-497-5p, hsa-miR-5196-5p, hsa-miR-6848-3p, hsa-miR-4786-3p, hsa-miR-128-3p, hsa-miR-4801, hsa-miR-548x-5p, hsa-miR-4755-3p, hsa-miR-4530, hsa-miR-6818-3p, hsa-miR-552-3p, hsa-miR-362-3p, hsa-miR-20a-5p, hsa-miR-142-3p, hsa-miR-4668-5p, hsa-miR-6807-5p,
hsa-miR-4999-5p, hsa-miR-664b-3p, hsa-miR-222-3p, hsa-miR-16-5p, hsa-miR-153-5p, hsa-miR-5585-3p, hsa-miR-1228-3p, hsa-miR-32-5p, hsa-miR-6511a-5p, hsa-miR-8485
